# GO0009108 coenzyme biosynthetic process

Organism: Homo sapiens
Source: miEAA, miRWalk GO mature

microRNAs (14):
hsa-miR-10a-5p, hsa-miR-124-3p, hsa-miR-186-5p, hsa-miR-23b-3p, hsa-miR-26a-5p, hsa-miR-26b-5p, hsa-miR-32-5p, hsa-miR-331-3p, hsa-miR-375-3p, hsa-miR-497-5p, hsa-miR-615-3p, hsa-miR-760, hsa-miR-877-3p, hsa-miR-92a-3p
